Organism: Homo sapiens
Source: miEAA, miRPathDB GO Biological process mature

microRNAs (28):
- hsa-miR-200b-3p
- hsa-miR-199a-5p
- hsa-miR-125b-5p
- hsa-miR-101-3p
- hsa-miR-320c
- hsa-miR-128-3p
- hsa-miR-574-3p
- hsa-miR-9-5p
- hsa-miR-200c-3p
- hsa-miR-23a-3p
- hsa-miR-133b
- hsa-miR-193a-3p
- hsa-miR-19a-3p
- hsa-miR-429
- hsa-miR-27a-3p
- hsa-miR-155-5p
- hsa-miR-152-3p
- hsa-miR-203a-3p
- hsa-miR-6792-3p
- hsa-miR-96-5p
- hsa-miR-1-3p
- hsa-miR-138-5p
- hsa-miR-18a-5p
- hsa-miR-451a
- hsa-miR-4691-5p
- hsa-miR-4720-3p
- hsa-miR-708-5p
- hsa-miR-200a-3p

microRNA set: liver development
